Kinase: MAP2K1 (mitogen-activated protein kinase kinase 1)
Species: Homo sapiens
Database: KEA3, PhosphoNetworks.rawKSI library
Content: substrates found on protein microarrays (PhosphoNetworks)

Substrates (19):
- AGFG2 (ArfGAP with FG repeats 2)
- ATF6 (activating transcription factor 6)
- CSRP3 (cysteine and glycine rich protein 3)
- EIF4B (eukaryotic translation initiation factor 4B)
- FAM110A (family with sequence similarity 110 member A)
- HLCS (holocarboxylase synthetase)
- LAS1L (LAS1 like ribosome biogenesis factor)
- MTA1 (metastasis associated 1)
- MYRF (myelin regulatory factor)
- NEK3 (NIMA related kinase 3)
- NIPBL (NIPBL cohesin loading factor)
- PAGE4 (PAGE family member 4)
- PLG (plasminogen)
- PPIE (peptidylprolyl isomerase E)
- PRKCD (protein kinase C delta)
- RBM17 (RNA binding motif protein 17)
- RSBN1 (round spermatid basic protein 1)
- UBXN1 (UBX domain protein 1)
- WDR45B (WD repeat domain 45B)
